Relations of Saccharomyces cerevisiae ALG14 in curated interaction databases, through Pathway Commons

ALG14 interacts with ALG13 (IntAct/BioGRID) [PMID 16100110, 16100113, 18809682, 19129246, 22061998]; CCR4 (BioGRID) [PMID 29158339]; DPM1 (BioGRID) [PMID 22061998]; NAB2 (BioGRID) [PMID 19840948]; SLF1 (BioGRID) [PMID 22271760]; SSA1 (IntAct) [PMID 19536198]; SSA2 (IntAct) [PMID 16429126].
ALG14 is in a complex with ALG13 (IntAct) [PMID 14681455, 16100110].